Gene list: PMC5343002 F3
Species: Homo sapiens
Database: Enrichr library PFOCR Pathways 2023
Study: PMC5343002
Set type: genes read from a pathway figure of a published paper
Resource: https://pfocr.wikipathways.org/

Genes (9):
- SIRT6 (sirtuin 6)
- SIRT2 (sirtuin 2)
- SIRT4 (sirtuin 4)
- NAMPT (nicotinamide phosphoribosyltransferase)
- SIRT3 (sirtuin 3)
- SIRT1 (sirtuin 1)
- PARP2 (poly(ADP-ribose) polymerase 2)
- PARP1 (poly(ADP-ribose) polymerase 1)
- SIRT7 (sirtuin 7)
